microRNA set: dendritic spine (GO:0043197)
Species: Rattus norvegicus
Database: miEAA, GO Annotations indirect mature

microRNAs (27):
rno-miR-1-3p rno-miR-124-3p rno-miR-132-3p rno-miR-133a-5p rno-miR-139-5p rno-miR-141-3p rno-miR-144-3p rno-miR-150-5p rno-miR-16-5p rno-miR-17-5p rno-miR-181a-5p rno-miR-195-5p rno-miR-21-3p rno-miR-21-5p rno-miR-212-3p rno-miR-216a-5p rno-miR-223-3p rno-miR-26a-5p rno-miR-26b-5p rno-miR-290 rno-miR-29b-3p rno-miR-30e-5p rno-miR-342-3p rno-miR-351-5p rno-miR-450a-5p
rno-miR-499-5p rno-miR-93-5p
